Familial eosinophilia
Homo sapiens, DisGeNET, all sources

UMLS: C0272192
Class: Disease or Syndrome

Score below 0.1, mostly text-mined (11):
CRP IL6 CYBA IL5 NDUFS1 NDUFS2 RNASE2 CCL11 CCL24 TNF EOS
